M13.27 B cells
Homo sapiens, BloodGen3 blood transcription modules

Module aggregate: A1
Method: co-expression across 16 blood transcriptome conditions

Genes (33):
- CD247 (CD247 molecule)
- CD3D (CD3 delta subunit of T-cell receptor complex)
- CD5 (CD5 molecule)
- CD6 (CD6 molecule)
- CD96 (CD96 molecule)
- DENND11 (DENN domain containing 11)
- FCMR (Fc mu receptor)
- GIMAP5 (GTPase, IMAP family member 5)
- IL7R (interleukin 7 receptor)
- KLF12 (KLF transcription factor 12)
- LBH (LBH regulator of Wnt signaling pathway)
- LCK (LCK proto-oncogene, Src family tyrosine kinase)
- LEF1 (lymphoid enhancer binding factor 1)
- LRFN3 (leucine rich repeat and fibronectin type III domain containing 3)
- LY9 (lymphocyte antigen 9)
- HS.534427
- HS.554324
- HS.560343
- MAP4K1 (mitogen-activated protein kinase kinase kinase kinase 1)
- PLEKHA1 (pleckstrin homology domain containing A1)
- PRAG1 (PEAK1 related, kinase-activating pseudokinase 1)
- PTPN4 (protein tyrosine phosphatase non-receptor type 4)
- PVRIG (PVR related immunoglobulin domain containing)
- SBK1 (SH3 domain binding kinase 1)
- SH2D1A (SH2 domain containing 1A)
- SKAP1 (src kinase associated phosphoprotein 1)
- SPOCK2 (SPARC (osteonectin), cwcv and kazal like domains proteoglycan 2)
- TNFRSF25 (TNF receptor superfamily member 25)
- TRAF5 (TNF receptor associated factor 5)
- TRAT1 (T cell receptor associated transmembrane adaptor 1)
- UBASH3A (ubiquitin associated and SH3 domain containing A)
- ZAP70 (zeta chain of T cell receptor associated protein kinase 70)
- ZNF831 (zinc finger protein 831)
